Set: tbp-class protein binding
Species: Homo sapiens
Database: Harmonizome dataset GO Molecular Function Annotations 2015
Description: Interacting selectively and non-covalently with a member of the class of TATA-binding proteins (TBP), including any of the TBP-related factors (TRFs). (Gene Ontology, GO_0017025)
Link: http://amigo.geneontology.org/amigo/term/GO:0017025
Set type: molecular function

Genes (16):
HHEX, GTF2A1, TAF1, CAND1, THRA, CAND2, TAF1L, YEATS2, GTF2A2, TAF1B, PSMC5, PSMC1, ERCC1, DR1, BRF1, GTF2B
